Organism: Candida dubliniensis CD36
Source: Gene Ontology annotations
Aspect: molecular function
Evidence codes: IEA electronic annotation

Genes annotated directly (1):
- CD36_28410 (uncharacterized protein): enables, IEA

GO term: biotin transmembrane transporter activity
Enables the transfer of biotin from one side of a membrane to the other. Biotin is cis-tetrahydro-2-oxothieno(3,4-d)imidazoline-4-valeric acid; the (+) enantiomer is very widely distributed in cells and serves as a carrier in a number of enzymatic beta-carboxylation reactions.
Identifier: GO:0015225
Parent terms: is a monocarboxylic acid transmembrane transporter activity; is a vitamin transmembrane transporter activity; is a sulfur compound transmembrane transporter activity
